# IB-MECA CTD 00003042

Organism: Homo sapiens
Source: Enrichr library DSigDB
Set type: genes related to a drug: targets, kinase assay hits, perturbation signatures and literature links
Resource: http://tanlab.ucdenver.edu/DSigDB/DSigDBv1.0/

Genes (11):
BIRC5, SLC5A7, IL12B, GFER, AKT1, IL12A, NAIP, BIRC3, RXFP1, TDP1, MRGPRX1
